Joubert syndrome 31
Xenopus tropicalis, Alliance of Genome Resources disease annotations

A Joubert syndrome that has material basis in homozygous or compound heterozygous mutation in the CEP120 gene on chromosome 5q23.

Identifier: DOID:0080277
Synonyms: JBTS31
Parent terms: is a Joubert syndrome
Evidence codes: IEA electronic annotation

Associated genes (1):
- cep120 (centrosomal protein 120kDa): implicated via orthology, IEA based on CEP120 (Hsa)
